Organism: Homo sapiens
Source: Enrichr library Pfam Domains 2019
Set type: genes whose proteins contain a domain or belong to a family
Resource: https://pfam.xfam.org/

Genes (9):
- IRF3 (interferon regulatory factor 3)
- IRF8 (interferon regulatory factor 8)
- IRF4 (interferon regulatory factor 4)
- IRF7 (interferon regulatory factor 7)
- IRF9 (interferon regulatory factor 9)
- IRF5 (interferon regulatory factor 5)
- IRF2 (interferon regulatory factor 2)
- IRF1 (interferon regulatory factor 1)
- IRF6 (interferon regulatory factor 6)

Set: IRF
